negative regulation of actin filament polymerization
Saccharomyces cerevisiae S288C, Gene Ontology annotations

Any process that stops, prevents, or reduces the frequency, rate or extent of actin polymerization.

Identifier: GO:0030837
Synonyms: down regulation of actin filament polymerization; down-regulation of actin filament polymerization; downregulation of actin filament polymerization; negative regulation of actin polymerization
Parent terms: is a regulation of actin filament polymerization; is a negative regulation of protein polymerization; is a negative regulation of cytoskeleton organization; is a negative regulation of supramolecular fiber organization
Regulates: negatively regulates actin filament polymerization
Child terms with annotated genes: actin filament capping (9)
Aspect: biological process
Evidence codes: IDA direct assay; IEA electronic annotation; IGI genetic interaction; IMP mutant phenotype; IPI physical interaction; NAS non-traceable author statement

Genes annotated directly (5):
- AIM21 (Aim21p): involved in, IDA PMID:29467252
- BUD14 (protein phosphatase regulator BUD14): involved in, NAS PMID:16107882; IDA PMID:19217430; IGI with BNR1 PMID:19217430; IMP PMID:19217430
- GLC7 (type 1 serine/threonine-protein phosphatase catalytic subunit GLC7): involved in, NAS PMID:16107882
- TDA2 (Tda2p): involved in, IPI with AIM21 PMID:29467252
- TWF1 (twinfilin TWF1): involved in, IEA

Complexes and other annotated entities (1):
- BUD14-GLC7 phosphatase complex: involved in, NAS PMID:16107882

Further genes annotated to more specific terms (8):
ABP1, AIM3, AIP1, AIP5, BNI1, BNR1, CAP1, CAP2
